Organism: Homo sapiens
Source: Harmonizome dataset Allen Brain Atlas Prenatal Human Brain Tissue Gene Expression Profiles
Set type: tissue
Association: gene-tissue associations by differential expression of gene across tissues
Measurement: gene expression by microarray

High expression (1641):
TSPY1, SUPT20HL1, FADS6, LCE2B, SFMBT2, SIRPB1, ZNF205, OR8D1, THTPA, AGXT, SH2D6, CSMD2, SLIRP-OT1, SPATA31D1, BAIAP2L1, PANX2, CACNB2, CYP11B2, KRT39, FGF21, GDF11, BHLHA15, LOC100288908, CALML5, GIPC2,
PDE7B, CYP3A43, TMEM198B, IRGM, CXCR5, BCL2L2, PLAC8L1, PRDM9, RGSL1, LINC01278, AJM1, TGIF2LX, NAT2, RNF17, ZNF519, CDKN2A-AS1, ZP3, ETV7, KRTAP12-3, KCNG4, PTPN4, GPHN, PNMA8B, ITGAM, SVEP1,
PDE6G, MANBA, KRTAP8-1, CACNA1G, LCE2C, C16orf78, GRIA1, LRRK1, OR10R2, SPI1, LRRC20, PGM2L1, ENTREP2, DNHD1, TNNT3, IDO1, BTNL2, SPATA32, ATRN, CRIM1, CALM2, KCNJ14, RNF187, ADCK1, SART3,
TTYH3, LCE5A, GRIP2, CTXN1, LTB4R, SLITRK3, LOC400590, NANOS2, C1orf210, C1orf198, PARN, KLHL28, MAPRE3, TRHR, HTR3C, SLC35G5, UCA1, GFM2, S100A3, ASXL3, TRIM8, FBXW11, IPMK, LINC00315, SNRNP35,
ARHGAP39, FOXI1, CAPN13, TNFAIP3, RBM15, MGC34800, IGFBP3, KCNA2, CYP11B1, SH2D7, TPT1-AS1, LOC284009, BRF1, NKAIN2, SAFB, KATNIP, AMZ1, APOC4, OR2A4, OR5A1, ZNF398, RHNO1, ACBD4, LINC00999, CEBPE,
FIBCD1, FUT8-AS1, LOC390760, PRSS22, PLCD3, ZDHHC5, LYZL1, JMY, GPX5, CC2D1A, SPRY2, VN1R10P, SIRT6, SSU72L6, TOX4, MYH8, TLX1, KCTD2, RPL19, CFAP46, PIK3R6, KLF9, HNF4A, HAND2, RIPOR1,
LOC338667, RXFP4, ACHE, PARG, RNASE2CP, APOBEC3D, DOK3, LCE3D, LOC393078, NLRP4, RXFP3, R3HDM4, TAPBPL, NOBOX, EZHIP, ZNF250, LOC100130815, CCDC62, ACSBG2, KIR2DS4, OR5B21, FOXI3, DBX1, TEF, PPP6R1,
OR52B6, CELSR2, PLA2G2E, SGTB, OR5P2, TNFRSF13C, INTS15, SPRY3, SLC7A5P2, SEC31B, MED12L, FRMD4A, ZNF598, OR4D5, LIMD1, CACNA1B, GPER1, TAS2R39, VPS18, DND1, FATE1, FKBP6, HBG2, ALDH3B1, THSD7A,
KRTAP2-1, EFCAB5, CRCT1, TGS1, DOK7, CD226, PIP, ARIH2OS, CD163L1, RNF150, TP53TG3, SPRR2G, ZNF575, OR4K2, DLGAP2, ZNF19, NCR2, PLXNA1, FTH1P20, GPR179, SERTM1, ARRB2, EIF4G1, PLEKHN1, SMG6,
DNAJB7, FOXF1, KIR2DL1, GOLGA8EP, FETUB, MIAT, VASH2, ZNF696, ARHGAP27, PRPF4, SLX4, REG3A, MAP1LC3C, MTCL2, FOXA3, CHIT1, PRM1, LINC00482, ANKS1B, MFRP, PTGES2-DT, NPY4R, CENPB, ARHGEF38, RPS4X,
RBM28, CRYGN, CASC3, ASB11, TUBA1B, DEFB129, DNMT3L, ICAM4, CHAD, KCNA10, SOCS3, ETFDH, CST6, SERPINA10, BSND, PTPN14, KPLCE, DBF4B, KRTAP9-2, TEKT3, SPINDOC, PATE2, LOC392264, EMC10, FLG2,
OSMR, KRTAP6-2, GAFA1, SSX3, CENPO, ANKRD17, ACSM1, DNAJB3P, GH2, MRGPRE, SPATA3, ZNF284, VESTAR, BET1L, NFAM1, ICOSLG, EEF1A1, SNRNP48, DYNLL2, LOC284412, BDNF-AS, GNL3L, NRBF2, PELI3, NMRAL1,
LBP, UCP3, PRINS, MAGEA12, RPL23AP32, NXF5, GPR32, OR13J1, FKBP8, LRRC7, TEX264, NUP50, VCX3A, LINC00670, TXNIP, CSAG3, CYP4Z2P, OR4D11, GTF2H5, MCM3AP-AS1, STAT5B, NSUN4, OR6X1, MEOX1, AANAT,
CACNA1I, VGLL2, DND1P1, ACKR2, GASK1A, BOK, GBP7, DNAH3, OR5K3, CILP2, ANKRD20A3P, NOP58, KLHDC7B, GRK1, XIST, SCML4, SLC35E2B, GPR152, WFS1, TTTY13, H1-9P, OR10G8, SYT2, ARID5A, TNFRSF10C,
RPS16, MISP, HOXD8, CARD18, ZNF185, CHST13, TMEM86A, RTP3, SEMA6D, BTBD16, HCG18, EIF4E1B, MPHOSPH8, ZNF211, GGT2P, SPNS2, SDR16C6P, FYTTD1, TMPRSS11F, GBP5, APOC3, BCL7A, ZNF862, RFX7, ITIH1,
NPM2, ACSM2A, REXO1L1P, LRG1, LINC00917, DEFB4A, KIAA1614, OR7D4, OR52N4, CYP21A2, BPIFA3, AQP7P1, NTN3, MICAL2, GHRLOS, CCDC97, GLB1L2, EMC3-AS1, LINC00574, HTR7P1, PRAF2, LY6G6F, C3P1, TBX10, MUC12,
DNAJB8, PWAR5, PLBD2, SPRR4, MGA, AP1G2, DOC2GP, FLJ11292, RPLP2, CASR, RPS15A, TDRG1, PIK3AP1, PIERCE2, TMEM63C, FARP1, MEP1A, SCARB1, MUC2, DCAKD, LINC00301, C1orf94, FAM228A, FAM25A, MMGT1,
GPR78, RAB11FIP3, LGALS7B, PLEKHG6, ALDH1L2, CLDN16, ADAMTS13, LOC254028, HIPK2, PLA2G4E, LTB4R2, ZNF30, IL5, ZBED10P, ZNF746, TMEM63B, RPL37A, MATN4, MGRN1, CCDC187, ALOX15B, DEFB126, VWA5B2, KRT38, ITPKC,
WAS, CREB3L1, PRKCI, GREM1, VAV2, JAKMIP3, HSH2D, ENTR1P2, KRT76, MESTIT1, CBFA2T2, KLHDC1, ZNF829, ANKRD20A8P, PRR32, RPL10, CSTL1, GVINP1, MAB21L3, LRIT2, RPS29, PPRC1, PRG2, FAM186B, EDA,
SYCP2L, FCAR, ZC3H6, NUTM2E, MRE11, MMP7, PHC1, CNTN1, FOXJ3, ADAMTSL2, OR6C65, GJD3, MFAP3L, OR51M1, CSRNP2, ZSCAN21, PLEKHF2, ARHGEF37, MIOX, SLC5A3, GPR15LG, LOC100287049, NEU2, JPH2, GPX2,
CADM3, VWA3A, ABCC12, RFPL4B, RAET1E, OTOP2, TCAM1P, NOX1, SPINK7, NPAP1, ADAD1, ZZZ3, GALNT6, MFSD2B, ABCC11, PICSAR, IL12B, LINC00342, NEBL, PPM1L, OR10G2, OR8J3, DISP2, NRG3, ZBTB3,
ZC3H12B, SACK1E, SPRR1B, IFNA16, PSG9, CLLU1-AS1, RASA2, CACNA1F, PRSS54, TAF8, ELK1, OR5K4, PRKCE, LOC100287525, SACK1A, SPACA3, TFAP2E, CYP17A1, TIMM29, DYRK2, VEGFD, ZC3H10, GPR15, NUMB, ZNF727,
CLDN14, RBSN, SV2B, SCN8A, LINC02870, KIF12, ASZ1, TRPV3, ATG9A, ZNF417, JOSD2, FUT6, LIPN, RNF139, GPR153, LINC00261, EBI3, OR52K2, KCTD7, DUX4L3, SLC39A9, CILP, MMP16, GBP4, KRTAP4-6,
DYTN, PCDHB1, BEST2, LCN8, OR1N1, ZNF841, OR51B5, LACTBL1, LOC100132304, PHF21A, PRR23B, ZNF16, FLJ13744, PEAR1, IL2RG, TTC24, RASGRP4, TLNRD1, STK36, RNMT, AWAT2, TNRC6C, ANO9, TAS2R40, GPSM3,
DCST1, SBSN, TSACC, KDM2A, SUFU, OR2A2, CAMK2D, LRRTM4, CPNE6, OR13H1, MON1B, LINC01587, HAP1, ZNF341, UMOD, GAS7, DKK2, NOP14-AS1, IL3RA, P2RY10, KRTAP4-2, BEX3, FLJ45079, LCE2D, MUCL1,
TFF1, OR10H5, MGC45800, ZNRF2P1, LHFPL5, LCN1, TTLL8, PDE7A, PLA2G4F, VAX2, MOGAT2, FKBP15, TLK2, OR51D1, TCOF1, PHLPP2, PAK4, SCGB2A2, INTS1, NRSN2, SLC34A3, ENPP7, TRAK1, FOXD3, DPPA5,
COG7, POU6F2, KRTAP10-5, TMEM272, SERINC4, OR2B11, CARMN, MRGPRG-AS1, OR10K2, ADCY2, SWI5, MYBPH, FLJ34521, EEIG2, RAPGEF2, TLX2, LOC100288367, MBD5, PRSS56, SCRT1, SOS1, SLC36A3, LOC100132249, AGRP, NYAP1,
LOC729680, PTX4, MAMSTR, HSFX1, OR2T27, FHIT, LCE1E, ODAM, ZNF146, OR2M1P, TRIM63, OR10A6, PKLR, LLGL2, PRF1, OR6T1, KLK14, PRSS48, PNMA8A, LEKR1, LIMS2, DUSP7, RPL32, GPN2, NUMBL,
ELANE, PLXNB3, PRO2012, SLIT1, DCAF13P3, SCP2D1, EOLA1-DT, PRCD, PRICKLE3, C10orf62, LINC00896, SLC25A53, ITGA11, CNGB1, AFP, EEF1B2, ZNF782, UBL4A, KIR3DL1, FOXC2, THRA, ALPK3, PSG11, CASKIN1, NXF2,
TMEM214, C2CD5, NMUR2, CFAP57, OR51Q1, OR2W5, NAF1, LOC100289350, CCK, KCTD14, SPOCD1, SLC34A2, RERE, VENTX, OR1A1, LCN6, MYO1H, GUCA2B, CDH2, MAPKBP1, TET3, TPSAB1, APBA1, KRTAP13-2, ATP8B4,
SERPINA6, ZNF195, ADAT3, TSKS, GRTP1, ODAPH, NTNG2, RBPJL, CHST4, CCR3, LBX2, SLC17A3, IQSEC2, TRIM26, ITGA8, CSNK2A3, LINC00900, MIR1-1HG, MTMR4, TEX13B, TRIM52, OR10H1, FZD6, CSPP1, EPN1,
LINC01205, POMT1, RIN3, LOC202181, FRMD1, LINC00608, ZC3H13, LOC648987, ZNF668, MEIOC, TEKT4P2, LOC100129852, CXCL1, SCGB1A1, MIA2, SPDEF, NEUROG3, RETNLB, CRACDL, OR10G9, POU2F2, IRF2BP1, ATXN7L2, SSMEM1, LOC400099,
MARCHF6, GSG1L, BRINP2, SORCS3, TNNI1, DHH, ADGB, DUSP9, IGF2BP3, ESRP2, HGC6.3, HNF1B, ZFR, PLA2G2D, QSOX2, HOXC11, NBEAL1, SPATA2, KPRP, IVL, SLC2A14, CCL17, HOXB13, MYBPC3, POM121L12,
DRD4, LCE3E, PCNX2, ANKRD12, NOS1AP, KRTAP4-5, LOC283788, TRIM35, PTGDR2, UBASH3B, ARGLU1, PRTN3, GALNT15, XXYLT1, COL23A1, DEPP1, ENTR1, ZNF526, PCDH10, TSHB, SLC36A2, C1orf74, CATSPER2, CTLA4, GCSAM,
TBC1D10B, ATXN7L3B, FGF8, TFAP2D, DOP1A, SUV39H1, STRA6, AHDC1, ZMIZ1, KRT83, RUVBL1, UGT1A9, MAGEE2, CADM4, ADAM6, LOC730268, IGSF23, SLC44A5, ELN, ANKRD20A13P, ALDH3B2, USP35, SNX29, ARRB1, RPH3AL,
HFE, PRELP, CAPN5, OTUD1, GRPR, LOC389332, EZH1, MUSK, PKP1, DNAJC24, OR5H6, RASAL2, CYLC1, CTRC, ZNF775, VSIG1, ATP10A, DCAF8L2, IL37, SPDYE5, ADAMTSL1, WDR7, OR9G9, HNF1A, NEURL3,
PARP11, ZNF585A, SLC25A42, MFN2, GRM5, GPR4, CCR10, TGM7, MYCBP2, R3HDM2, TRAM2-AS1, XPA, TGIF2LY, OR5L2, ADAR, UTS2R, LRRC4B, OR4X1, COLCA1, RSPRY1, SLC35G1, ABCA12, GLIS1, MARK1, CD19,
CRNN, OR6Y1, DGKQ, VSIG8, CRHR2, GP6, CPLX3, CD200R1, MYADML2, CCDC14, PCDH11X, KIAA0087, APLN, ABCD2, C3orf22, LCE4A, PLCH2, OR1L6, PCLO, KMT2E, ZNF213, RPL9, CABP4, GATAD2B, LOC113230,
HRCT1, KLF17P1, HHIPL1, TAS2R9, TGM1, HECTD3, MAS1, CLDN15, FAM171A2, KCNK15, NPIPB4, P2RX7, LMAN1L, TMEM144, OPTC, BUD23, CREBRF, GPRIN1, PITPNM2, ASB18, LOC100128364, LGI3, MAP4K1, ZBTB40, ARSJ,
NSFP1, SYNGR4, LILRB4, FLJ13224, SV2C, CCDC83, IL17C, NKX3-1, SLC30A10, MED26, PRLHR, SBK1, MARK2, LCE1B, REG3G, PATL2, DCSTAMP, RDH16, OR2C1, NPBWR2, RIMKLB, CDK20, NOS3, FCMR, OR10G7,
RBM33, RAP1GAP, ZNF707, PLA2G12B, C11orf86, NUTM1, XAGE2, NR2F2, MACF1, PPP1R9B, TNFSF13B, HDHD5-AS1, RIC3, MLNR, KALRN, DCST2, DEFB104A, BCL9, PTPDC1, BCAR4, CCDC61, BHMT, RASD2, SFMBT1, KCNS1,
PLPPR2, CHD3, ALS2CL, LINC02873, LARS1, FLJ32742, GBP1, TMEM213, SIAH2, BICDL1, ZNF580, KRTAP3-1, CYP2C8, IPO4, OR5K1, AKR1D1, MRPL2, TSNARE1, SND1-IT1, RYR2, CUL7, ABHD16B, LINC00307, ENO4, PCF11,
NKX1-2, FAM9B, GOLGA8O, KCNV2, CHRM1, H1-7, RARA, GRIK5, MAFIP, STXBP2, AMOTL2, GPR156, PARD6G-AS1, FAM178B, IL18BP, C2CD2L, DCLK2, MTERF4, TGOLN2, NLRP1, MEF2D, OR1E1, SOAT2, SPATA31H1, OR5V1,
ISM1, DCUN1D1, WWC2, TXNDC2, PRR22, LOC283701, ZDHHC17, DEFB114, SPINK4, UBE4A, LINC01191, MSMB, SDC3, GAN, CDR1, TYW5, TPPP, ARB2A, LENEP, CPTP, PLEKHM3, CNR2, PPM1K, RAB3D, PRKCZ,
GRID2, ZNF697, THSD7B, HSD17B3, CTAGE1, ADGRD2, CLLU1, NLRP6, SMPD2, TAS2R30, TNFSF8, ZNF687, FOXP1, FLT4, MMP25, XKRY, OR6C76, DCAF5, LOC100130093, THBS2, KRTAP15-1, CYP4A11, SIPA1, S100A5, CAMK2N1,
SKI, TRIM46, BEST4, FAM107B, CIMIP7, CPSF4, FGF14, NLRP11, C4BPB, MBOAT4, GOLGA2P3Y, GUSBP5, C11orf42, ZNRF4, CCR5, AIRE, NUAK2, CELF1, KLHL9, ZFP3, LINC02914, POLM, SENP5, ARNT2, ZNF446,
PTPRN2, ADAD2, PCP2, SULF1, FOXL1, OR6K2, ZNF132, USP32P1, TMIGD1, ZBTB7A, SOX14, PRSS47P, CEACAM16, ASIC1, SLC5A5, PHF7, HP1BP3, FRAT1, OR10P1, NAA80, TWF1, SCARF2, ADAMTSL5, TMEM95, ZNF112,
TRIM42, PDK3, RHPN2P1, FOXB1, ATXN7, CES3, NLRP5, LBH, MCHR2, FADD, ZG16, SFSWAP, RPS23, SEZ6, LCN9, KRT27, GPR50, TMEM277P, GNGT1, CLSTN3, C19orf67, RNF157, RPL34, TDRD12, GABRP,
MKX, DAPP1, GIGYF1, TMPRSS15, TYW1B, SUMO4, ERBB4, CNOT1, CCDC87, LOC100132977, MCC, TRMT10B, TGM5, KCNK5, CLDN19, NR4A2, SEL1L, ZBTB11, CATSPER2P1, F9, ENTPD4, CFAP263, ZNF280A, LOC646513, LOC100272216,
LOC619427, ZDHHC3, MUC16, IFITM5, GRIN2A, FLJ23867, ZNF770, SLAMF7, S100Z, GLYATL3, NEK8, ACVR2B, SSX9P, KRTAP5-AS1, LILRA6, FSCN3, PPP3R1, TBC1D22B, RAX2, SLC29A3, IGDCC4, IGHG4, CD209, LOC220077, G6PD,
TUG1, PDCL2, HERC2, TTLL3, KRTAP19-8, RUNX1-IT1, CTBP1, FTSJ1, PEX10, MATN1-AS1, TRAF3IP3, LINC00652, EQTN, BAHCC1, COL27A1, COLEC11, RANBP17, ZNF157, ASH1L, BICRA, DROSHA, GIP, UTF1, COX4I2, HIVEP3,
MUC3B, GRIN2D, LOC644135, SKOR1, LOC728100, CYP4F2, CLIC3, PHF20, OR8G1, FRS2, LOC646670, CD27, PRRC2C, ARID1B, ZMIZ2, SPN, MAU2, USH2A, C22orf31, MYH4, NR2E3, HMGCS2, EDC4, MYH11, LINC00313,
CCDC122, SMG8, SLA2, HERC3, HOXB-AS3, PYGM, OR1C1, GJA8, GXYLT2, CT62, KRT74, MGC16025, LMTK2, HCN3, ACTL8, SLC24A1, DNAI2, ADGRF2P, C3orf36, WHAMM, LINC00052, DNASE1L2, MTNR1A, LGALS7, FMN2,
STK40, HTR1B, TXLNA, MMP11, LINC01126, HCN4, AMOT, JAKMIP2, DUSP8P1, COL19A1, PPARGC1B, PCDHB14, ANGPT2, FXYD6, LONRF2, PCDH9, SPATA31G1, GGT3P, KRTAP19-2, CLRN2, GP5, UTRN, ZBTB22, CIMAP1D, NANOGNB,
CYP2F1, PIGV, CHRNG, GMNC, IL36R, JUP, KCNC1, KLHL40, KAT6A, NYX, MIR600HG, HRH3, SYNE3, GRM2, GLB1, PRSS58, AGBL4, PCDHGA2, IRF2BPL, OTUD6A, ZKSCAN8P1, MIR646HG, MC1R, GNS, CCDC85A,
TACR2, SLC12A9, LTA, SCMH1, CCT8, ACTL10, SIK2, MNAT1, LOC100131471, KRT13, UGT2A3, MST1, MYRIP, GAST, KMT2A, TAB3, ZNF391, GNAQ, MTA2, C2orf42, NOS1, CFHR1, GLIS3-AS1, SEMA6B, F2RL3,
MAP3K10, LGALS4, TFRC, SLC23A3, IER3, LINC01144, AK9, MLXIP, FAM215A, RASGRP3, LIPE, DENND11, KMT2D, GPR3, CKM, LOC100128843, SLC35A2, CD151, MYO15B, CCNT1, OPN1MW, NCOA5, USP17L25, NPHS1, SCN3A,
MST1P2, LAMB2P1, ORMDL3, SPACA9, LRRC30, SLC43A2, C9orf50, PRICKLE2, TMT1B, ST8SIA5, GFRAL, MROH6, PKD2L1, LARP1B, ATXN1L, SULT1C3, TENM1, PPFIBP2, NDUFAF7, FAM201A, FITM1, NKX2-5, LRRC32, ERC2-IT1, ADAMTSL4-AS1,
NDST1, LCE6A, LOC642131, KY, C1QTNF6, PCOLCE2, LOC100130987, FGD1, LGR5, SLC37A4, KRTAP23-1, SHISA7, MTND4P12, SYN1, LOC727820, SSC5D, KCNJ4, IZUMO1R, OR13C4, MNMIP1, NDRG1, ACVR2A, POGZ, PAK1IP1, MYCN,
SPTB, CISH, GJA10, OR2W3, THAP10, PRR12, LINC02913, ZNF3, COL24A1, DEFB136, SEMG1, C10orf53, CD86, UVSSA, DOK2, ANKRD36BP2, FZD7, GAL3ST4, ATP6V0A1, PCDHB18P, SLFNL1, NR2F1, SPART-AS1, PGAP2, MINK1,
BMP15, GRK4, VSIG2, CAPRIN2, FHIP2A, HIPK1, RTN4R, RPL36A, RUSF1, PPP1R26, MC4R, RFLNB, TENM3, GOLGA8J, TBC1D27P, MX2, LCE1C, SAP130, PRR15L, ZNF260, LINC02897, C1orf115, MSLNL, RBM19, EEF2K,
SYT5, ADORA1, LINC00545, DPRX, RALGAPA1, LHB, TP63, MAP3K11, KCNK4, FGF23, OR10A2, NT5C2, PRSS53, GBP2, WNT1, PILRA, MCHR2-AS1, COL7A1, CPS1, MRPL52, SLC30A7, ZNF689, OR2AE1, PRAMEF1, FAT2,
CNPPD1, ATL3, GAREM2, FERMT3, SPATS1, NPAS3, JAKMIP1, HDGF, DLEU7, SPMIP3, LINC00954, PTPRJ, TAS2R45, SUN3, ITM2B, MUC3A, RABGEF1, ZNF268, TENT2, HDAC4, KRT6C, TLL1, KRT78, KLK11, TTC1,
CYP1B1-AS1, ALOXE3, TPSD1, LRRC75A, ALDH8A1, CRISP1, RGPD4, LOC401480, ZNF579, FAM151A, FLG, LINC00479, DEFB118, DLX4, CLDN7, FAM120C, CDSN, FMNL1, TTLL2, RHOG, C2CD4C, CLUH, PDZD4, BRD3OS, CDH10,
ITIH3, APLNR, ZNF480, MESP1, GPR75, ANKRA2, MAP1S, ANKRD11, TMED8, TPK1, LTBR, NGF, DUSP21, DDHD1, CRMA, RIN1, ADAM2, WWC2-AS2, SPPL3, SLC26A1, ZNF628, CSDC2, KCNK1, RNF44, CTF1,
NPRL3, SUDS3, ANGPT4, SNCB, ADIPOQ, PGBDF, PHETA2, LOC100240734, LINC00687, SLC6A17, CLEC2A, HMX1, FBF1, RTN4RL2, PIGQ, LOC441728

Gene set: IZ in caudal perirhinal cortex
